Curated Gene Ontology annotations of one organism
Evidence codes: ISS sequence or structural similarity

mitochondrial inner membrane (cellular component, GO:0005743)
- MT-ND4L (NADH-ubiquinone oxidoreductase chain 4L): located in, ISS
- MT-CYB (Cytochrome b): located in, ISS

respiratory chain complex I (cellular component, GO:0045271)
- MT-ND4L: part of, ISS

NADH dehydrogenase (ubiquinone) activity (molecular function, GO:0008137)
- MT-ND4L: enables, ISS

Organism: Hyperoodon ampullatus
